DNA replication proofreading
Schizosaccharomyces pombe, Gene Ontology annotations

Correction of replication errors by DNA polymerase using a 3'-5' exonuclease activity.

Identifier: GO:0045004
Parent terms: is a DNA repair; is a DNA-templated DNA replication maintenance of fidelity
Aspect: biological process
Evidence codes: IBA biological aspect of ancestor

Genes annotated directly (2):
- cdc20 (DNA polymerase epsilon catalytic subunit Cdc20): involved in, IBA
- cdc6 (DNA-directed DNA polymerase delta Cdc6): involved in, IBA
